TL.p
Caenorhabditis elegans, WormBase anatomy annotations

cell, which is the posterior descendent of TL.

Identifier: WBbt:0006996
Parent terms: is a post-embryonic cell

Genes expressed here (8):
- let-19 (Mediator of RNA polymerase II transcription subunit 13): WBPaper00025050
- psa-3 (Transcriptional coregulator psa-3): WBPaper00027741
- dpy-22 (Mediator of RNA polymerase II transcription subunit 12): WBPaper00025050
- tlp-1 (Zinc finger protein tlp-1): WBPaper00005188
- mom-2 (Protein mom-2): WBPaper00045644
- ceh-20 (Homeobox protein ceh-20): WBPaper00027741
- lin-17 (Frizzled-4): WBPaper00027345
- tcl-2 (T-cell defective protein 2): WBPaper00005832
